# structural constituent of postsynaptic specialization

Organism: Rattus norvegicus
Source: Gene Ontology annotations
Aspect: molecular function
Evidence codes: IDA direct assay; IEA electronic annotation; IMP mutant phenotype; ISO sequence orthology

The action of a molecule that contributes to the structural integrity of a postsynaptic specialization.

Genes annotated directly (3):
- Git1 (GIT ArfGAP 1): enables, IDA (occurs in GABA-ergic synapse; occurs in cerebral cortex) PMID:25284783; IMP (occurs in GABA-ergic synapse; occurs in cerebral cortex) PMID:25284783
- Magi2 (membrane associated guanylate kinase, WW and PDZ domain containing 2): enables, IDA (occurs in GABA-ergic synapse; occurs in hippocampal formation) PMID:23751499; IMP (occurs in GABA-ergic synapse; occurs in hippocampal formation) PMID:23751499
- Rapsn (receptor-associated protein of the synapse): enables, IEA; ISO

Further genes annotated to more specific terms (12):
Ctnnd2, Dlg1, Dlg2, Dlg3, Dlg4, Dlgap1, Mpp2, Ppfia2, Shank1, Shank2, Shank3, Tanc2

Identifier: GO:0098879
Parent terms: is a structural constituent of postsynapse
Child terms with annotated genes: structural constituent of postsynaptic density (13)
